# ZNF211 (zinc finger protein 211)

Organism: Homo sapiens
Source: ChEA3 tissue library, colon
Content: genes co-expressed with the factor in samples of this tissue

Co-expressed genes (300):
ZNF174, FAM231D, GTF2IP1, SUGT1P1, ZNF337, VXN, MICE, TUBA8, RP11-949J7.8, RP11-574K11.31, LRRC37A17P, NUTM2A, RP11-795F19.5, AGAP4, ZNF316, KRT72, MAPKBP1, FOXD3, RP11-295P9.13, COQ10A, BAHD1, PLEKHO1, ERMAP, AGAP6, ZMAT1,
SETDB1, PTPRVP, RNASE3, GPR162, PPP2R2D, NEURL4, ZFP90, SIGLEC16, NBPF11, LRRC37B, CELF6, NBPF15, HCG27, RIOX1, AGAP7P, RPS7P1, RP4-777O23.3, ZCCHC18, CAPN3, GP1BB, RCAN3, AGAP5, IDS, NBPF12, RAB44,
FAM149B1, ZSWIM8, RP11-496H1.1, ZNF32, AP000347.4, KLRA1P, NFATC3, KLRC4-KLRK1, PDPR, WDR37, RP11-106M3.2, THAP9, CCDC146, KRT73, ZNF404, TBC1D25, HOXB4, BTG1P1, AMPD2, RP11-274B21.2, GFOD3P, TEX21P, AC027682.1, ZNF671, SIAH2,
ZNF137P, RCN1P2, NBPF8, AGO4, FAM27E3, PLGLB1, ZRANB1, SLC22A4, PRICKLE1, KCNIP2, TBC1D14, CROCCP2, EDC4, AL365273.1, CLEC12B, FAM91A3P, RP13-512J5.1, ZNF256, TCL1B, INCA1, PLCH2, CARS2, SLC25A42, TRDC, ORAI3,
PCGF3, INPP5A, SAPCD1, DGKD, MSL1, AGER, UBE2Q2, KIAA0040, BANP, DFFBP1, CTD-2207O23.3, CCT6A3P, CYP4F29P, PBX2, NPPA, TRGV8, VPS11, ADAM20P1, ALX3, SERGEF, LILRA4, STON1-GTF2A1L, ZFP92, PCBP2, RP11-453E17.3,
SUN2, SIGLEC22P, AF011889.5, FCRLB, RP11-403P17.5, AGAP9, CPLX3, AC097374.2, ERMN, BBOF1, STRIP1, NRN1L, SEPTIN6, ACSM5, USP3, CROCCP3, SPNS1, MAN2A2, AC092651.1, CYP4F35P, R3HDM2, CDRT15, FAM161B, RASGRP1, MC1R,
ARMH1, RP11-141C7.2, HAPSTR1, ZNF550, ELMO2, ANKRD18EP, OR2C3, KDM8, C10orf143, PPP1R9B, KIF28P, GS1-259H13.13, ZC3H12B, ZNF839, GPRASP1, ZCCHC3, TRIM58, ZBTB14, MAP3K3, FAM238A, TCP10L, ZNF322, ZSCAN26, ZNF883, BTNL10P,
FAM187A, NFRKB, TSSK3, RP11-50E11.2, DOC2GP, FAM91A1, CDH23, MAX, RAB28P5, BMS1P4, C1QTNF3-AMACR, ANTXRL, RP11-894J14.5, SYCE2, ZNF761, GPR61, CA3, GABARAPL1, SPTLC1P1, GJA9, MTURN, CASP8AP2, CREB1, RNASE10, ZBTB32,
PTCHD3P1, DRICH1, BRD3OS, SIAH1, GOLGA7B, SUMO4, TMEM178A, ANTXRLP1, GOLGA8J, AC010547.9, JAKMIP3, SMURF2P1, BMS1P12, RP3-465N24.5, SCAMP1, OGFRL1, THBS3, KCND1, RP11-495P10.10, ULK4P2, ZNF133, ERLEC1P1, CLCN6, RP11-1212A22.4, ZNF416,
TEX12, C6orf47, CRTC3, FOXN3, RP13-33H18.1, RP11-266K4.1, CTD-2575K13.6, AGAP10P, EIF4ENIF1, RPS21P4, RP11-526A4.1, METTL17, CHMP7, YY1, CRYGS, AC213203.1, ZNF700, AC073135.8, CICP6, NUDT3, STAT5B, PPP3CC, RGL2, MARCHF9, CYP4F25P,
ZFTA, RP11-343C2.9, YPEL3, GABARAPL3, SSPOP, AGAP2, RP11-702H23.2, YY1AP1, RP11-146B14.1, RP11-75L1.2, YTHDF3, CLEC4E, PGAM2, ARIH2, RPSAP41, HOXA1, C5orf67, ELOA, COL6A4P2, CLEC20A, FBP2, RNASE2, RNF166, ZNF561, RP11-96C23.11,
CDYL2, AC093724.2, POMT1, B4GALT6, HMGN2P27, RITA1, AC009120.3, BMS1P3, NPIPP1, OR8T1P, ST3GAL1P1, TBC1D26, SAP25, GHRL, CDC40, NT5DC1, DEF8, RP11-464D20.2, RASA3, FAM187B2P, RP11-402G3.3, TRMT44, MIS12, PZP2P, GPAA1P2
